Organism: Homo sapiens
Source: Enrichr library Rummagene signatures
Set type: gene sets mined from supplementary tables of open-access papers
Resource: https://rummagene.com/

Labelled up (364):
ABHD15, ADARB1, ADGRD1, ADGRG3, AFMID, AGAP1, AGK, AHR, AKNAD1, ALG8, AMMECR1, ANKRD44, ANXA5, AOPEP, APOBEC3B, APOBEC3D, APOBEC3F, APOBEC3G, APOBEC3H, APPBP2, AQP2, AQP5, ARAP2, ARHGAP19, ARHGAP5,
ARL6IP6, ASAH1, ASTN2, ATF2, ATF7IP2, ATG10, ATOSA, ATOX1, ATP5MC1, ATP5MG, ATP5MGL, BANP, BARX1, BBS4, BCAR3, BCAS1, BNC2, BOLA3, BRINP3, CACNA1C, CADM1, CAMTA1, CAPN5, CCDC39, CCDC88C,
CCNQ, CCT8, CD27, CD44, CENPP, CERS3, CERS6, CFAP91, CHODL, CIITA, CLDN14, CLDN25, CLK1, CLYBL, COL18A1, COQ7, CRYGN, CTDSPL2, CUL4A, CYBA, DDC, DENND11, DEXI, DHRS1, DHX35,
DIS3L, DLC1, DLEU7, DMKN, DNAAF19, DNAJB8, DPH6, DPP6, DRC7, DSE, ECE1, ECT2L, EDIL3, EFCAB3, ELFN1, ELP4, ENC1, ENPEP, ENY2, EPB41L4A, EPCAM, EXTL3, EZH1, F7, FABP12,
FBH1, FCGR2A, FCGR2B, FCGR2C, FER1L5, FGL1, FMN2, FOXJ1, FSIP2, FUT4, FXYD2, GABPB1, GALNT18, GALNT9, GAS6, GASK1B, GMEB2, GNAO1, GNG5, GNG5B, GSK3B, HAND2, HAS2, HECW1, HECW2,
HINT1, HIPK1, HMGA2, HNF4A, HOATZ, HOXA13, HOXB5, HOXB6, HS3ST3B1, HSD11B2, HSDL2, HSFY1, HSFY2, ICMT, ID2, IDH1, IDO1, IFNE, IL6R, IMPACT, ING2, IRAG2, ITFG1, ITGA3, ITGA6,
ITGB3BP, ITPR1, ITPR2, JAKMIP2, JARID2, JPT1, KATNIP, KCNK3, KCNMB2, KCNN2, KDM4C, KIF1C, KLF6, KLHL1, KLRC4-KLRK1, KLRK1, LARP7, LEPR, LGR4, LHFPL3, LHX1, LIMA1, LIMD2, LIPA, LIPI,
LMCD1, LMO1, LMX1B, LOXL1, LPIN2, LPP, LRMDA, LRR1, LRRC7, LRRC9, LY6E, LYN, MAP3K4, MAST4, MBTPS1, MCC, MCHR1, MCM3AP, MCPH1, MEIS2, MFAP3L, MMP20, MNT, MPRIP, MTA1,
MTCL1, MTMR3, MTX1, MUC20, MYB, MYO1D, MYO3B, NAPA, NFIA, NIPBL, NOL8, NPEPPS, NR2F2, NR6A1, NREP, NRG3, NUDT13, OGFRL1, P2RX7, PAH, PAK3, PAPPA, PAX8, PCDH10, PDCD6,
PDIA5, PDK1, PDXDC1, PDXDC2P, PEBP4, PFN2, PHACTR2, PITPNB, PIWIL4, PKD1L3, PLCXD1, PLEKHA7, PLOD2, POT1, POU3F1, POU5F1, POU5F1B, PPFIA1, PPFIA2, PPP1R14B, PPP2R2D, PRICKLE1, PRKCE, PRKG1, PTPRG,
RABGGTA, RALY, RASA4, RASA4B, RCN1, RFX3, RMDN2, RNASE12, RNF157, RNPEP, RO60, RRP7A, RRP7BP, SBF2, SCFD1, SDK2, SEMA3B, SERPINA11, SERPINA9, SGO1, SH2B1, SH3GL3, SH3PXD2A, SLC22A23, SLC24A5,
SLC30A4, SLC39A12, SLC39A13, SLC41A3, SLCO5A1, SLIT1, SMARCD3, SMG6, SNRPD1, SOX2, SP2, SPATA3, SPOPL, SRRM3, SRSF10, ST8SIA6, STEAP1, STEAP1B, STK24, STK4, STX8, SVIL, SYNPO2L, SYT10, TBC1D2B,
TEX36, TGFB2, THBS1, THOC1, THSD4, TICRR, TIPARP, TMC7, TMEM161B, TMEM254, TMEM61, TMEM72, TMPRSS5, TNFSF10, TNFSF18, TRHDE, TRIM52, TRPM1, TSPAN5, TSPEAR, TSSK1A, TSSK1B, TXNRD1, UAP1, UBE2Z,
UBE4A, USP17L1, USP17L10, USP17L11, USP17L12, USP17L13, USP17L15, USP17L17, USP17L18, USP17L19, USP17L2, USP17L20, USP17L21, USP17L22, USP17L24, USP17L25, USP17L26, USP17L27, USP17L28, USP17L29, USP17L3, USP17L30, USP17L4, USP17L5, USP17L6P,
USP17L7, USP17L8, UTY, WAPL, WFDC1, WT1, XKR6, ZFHX4, ZGRF1, ZHX2, ZNF143, ZNF287, ZNF521, ZW10

Gene set: PMC4321714-13046 2014 108 MOESM7 ESM.xls-U251 HATi II Vs U251 up-Unnamed 18
Study: PMC4321714
